Organism: Homo sapiens
Source: Enrichr library Rummagene signatures
Set type: gene sets mined from supplementary tables of open-access papers
Resource: https://rummagene.com/

Labelled up (518):
PCDHGC5, MGLL, PDPN, CNN1, MT2A, PCDHGA10, SLITRK6, PDZD2, MAP3K7CL, CALY, NIPAL2, P2RY2, C1QTNF2, CD24, PRICKLE2, ABTB1, HTRA3, GCOM1, SIGLEC6, TRPV4, CDKN1A, NTN4, CHST2, ELOVL2, TVP23B,
EREG, VSIG10L, CD59, ADGRG2, TFAP2C, TNS4, ITGB2, ATP6V0A4, SHANK3, TGM2, GDPD3, CNTN5, GDPD5, ZFP90, VIPR1, HTR6, STXBP6, PTP4A3, ZNF486, DOK7, AMPD3, PYCARD, PCDHGC3, LRRC2, MED12L,
GGT2P, GPNMB, KIAA0513, MATN2, ZNF395, MATN3, MSRA, TMC6, TH, LOXL4, CASP1, MYO15B, MCOLN3, HOMER2, COL5A3, DMRT1, PLEKHA4, TENM2, KCNN4, ACSL1, CSPG4, PKIG, LAG3, FMN2, KCNK6,
VSIR, ADGRL1, ABCG1, OLR1, ZG16B, CARD11, GGT3P, TNFRSF14, RNF182, C1QTNF1, HAPLN3, ROS1, ANTXR2, CHN2, SERPINE1, KBTBD11, NXPH4, ZNF679, SDR42E1, IL21R, BACE2, PTPRG, FAM169A, DUSP4, TGFA,
IRAG1, FILIP1, HHIPL1, DDX60, GALNT16, DNAAF3, SERPINB7, PPP1R3B, RTN2, APOBEC3G, NPTXR, PDX1, FAP, CACNA1G, CCDC80, MID2, TP63, DAPK2, GPR87, MAST4, MX1, GDA, CADM4, PLEKHA7, PEAR1,
TNFSF15, KIAA1549L, DSP, CPZ, TEX15, HHAT, VAMP8, STYXL1, KATNAL2, ISG15, CHST7, ACTG2, IFT27, PCDHGA5, ALPK2, SPTLC3, SYT7, COL6A1, ADGRB1, SERINC2, GGTLC2, TP53I11, SLCO2A1, GPR4, CD177,
SSC5D, GREM1, DCN, LAMA1, GJB3, H2AJ, GPRC5C, OASL, KCNAB2, AZIN2, PCDHGB8P, IDH2, TINCR, BDKRB1, SAT1, NPAS1, CPE, DMTN, PLEKHA6, GABRG1, COLGALT2, LTBP2, ESAM, SERTAD4, MALL,
FBXO43, IFIT1, CD83, PCDHGA3, PODNL1, MX2, ABCA1, TVP23C-CDRT4, PPP1R3F, NMRK1, SYT13, ALS2CL, PCDHGA4, ZNF735, PCDHGB1, POLR2M, RAB3C, DACT3, PTK6, CLDN4, MR1, ZNF670, MATK, MELTF, NPTX1,
FCMR, KRCC1, CBR3, LAMP3, WWOX, MYORG, RASD1, STAP2, SLC12A7, MCF2, MEIS3P1, RXFP2, SVOPL, LXN, NATD1, WSCD1, CSDC2, RAB43, FIBCD1, NIM1K, HSF2BP, BCL7A, CD33, FHOD3, NT5E,
MEIS3, PCDHB16, APOBEC3B, KRT81, MOB3B, SDC3, SLC2A14, MAGED1, ZNF846, RNF43, OR51B4, TMEM63C, DISC1, CPVL, SLC9A3, UNC13A, INAVA, ZNF585A, CACNG5, SLC2A3, ACSF2, MYLK, ZNF722, HBE1, ZDHHC11B,
IGSF10, CDH5, ITGB3, MYO5A, EGR2, APBB1IP, TINAGL1, ICAM1, SLC17A7, MMP9, PCDHGA11, PCDHGB7, AFF3, MT1X, ZNF506, GGTLC3, CES3, PDE2A, MAML2, TBX2, CDS1, GPSM3, LMCD1, LOXL1, PTK2B,
DTX4, GPR62, MEIS3P2, SEMA6B, HECW1, IFIT1B, IRAK2, HS3ST3A1, MMP15, RRAGD, ESPN, PRRG4, EBF1, SHC4, ARRDC4, PCDHGA7, IGSF9, MFGE8, PCDH1, NRG1, EGF, TVP23C, ANKRD1, BEND7, AIF1L,
SPINT2, KCNK5, KRT8, TMEM198, ANO2, KCNU1, PIK3IP1, ZDHHC11, PDZD4, CPA3, C5AR2, ANPEP, PDE1A, LIPH, BBOF1, LGR6, YPEL3, RASGEF1B, PTGES, ZNF605, UTS2, IFIT2, SLC37A1, OR51I1, ST8SIA4,
ASS1, NOVA2, HS3ST3B1, GGT1, TMPRSS3, ULK2, TM4SF19, ANO9, FOXD1, LPAR5, JPH3, HERC6, PCDHB13, NUDT8, KLHL22, HOXC11, PLPP4, PRDM1, RIPK4, MME, TRIM29, CTNNBIP1, ATL1, MGMT, DHRS2,
ACSM4, MBLAC1, ISLR2, COL2A1, FOLR1, CDK18, HMGA2, SUSD2, FRMD4A, STRA6, TLCD2, SYPL2, FCGRT, CARD6, TMEM145, SYNE3, HIVEP3, DMBT1, LMLN, B3GNT5, BDKRB2, CTSS, ZNF704, MMP12, CDC42EP5,
PTPRB, TLCD3B, DOCK3, TPPP3, CDCP1, TGFBR3L, NKX3-1, ARHGAP31, EPGN, CARD10, COL8A2, ALDH6A1, RORA, ADAMTS7, TNS2, PCDHGA6, VEPH1, PCDHGB4, KALRN, APOBEC3H, MANSC1, ARHGDIB, SLC1A3, APOL6, ADD2,
PCDHGB2, CXCL16, PCDHB8, TRIM15, PLBD1, ZNF362, CNIH2, TRPV3, ANK1, PLAC1, SCN1B, MGP, PLXNB3, PDGFB, SGIP1, SH3GL3, CHRM4, RBM20, CYP1A1, UPK3B, TRIML2, TPPP, COX6B2, TMEM92, DGKG,
NRGN, MRAS, PTPRU, LRRC15, GPR85, DNAAF11, GBGT1, AQP1, XYLT1, TENM1, MST1R, ZNF585B, ITGA2, PCDHGA8, SLC52A3, FBXO27, PTPRE, ABLIM2, CDA, RYR2, CD70, JPH2, PCDHGB6, EDA2R, KCNJ15,
LMTK3, VASH1, STARD8, ANK3, STING1, SLC22A15, GIPR, PCDHGA2, PTPRR, CCDC40, GNMT, PCDHGA9, C1QTNF6, MPZL2, GPR183, ZC3H6, AFAP1L2, RSPH3, TMEM37, INSR, B4GALNT3, F8, WFDC1, GGTLC1, NAP1L2,
MYZAP, KLHL30, GRIN2D, SMIM24, FBXO2, SPIRE2, TNNT1, ORAI3, DLX3, AOX1, APOBEC3D, SEMA7A, PCDHGB5, PCDHGA12, GFY, SEMA5A, ZNF185, BACE1, CDKN2D, TNFAIP3, EPHX4, TMOD2, MICAL2, SCG5, LCP1,
MAP3K10, SASH1, TSPOAP1, TIAM1, OSBP2, RAC2, PCDHGC4, PINK1, CCK, IGF1, GDF15, CLIP2, TM4SF5, DISP2, TMEM25, CPEB1, MFNG, APOBEC3F

Gene set: PMC5636791-41467 2017 866 MOESM2 ESM.xls-UP In UVC And Control-Symbol
Study: PMC5636791
